Organism: Homo sapiens
Source: miEAA, miRTarBase mature

microRNAs (1):
- hsa-miR-148b-3p

microRNA set: TEX13A
